Organism: Danio rerio
Source: Gene Ontology annotations
Aspect: biological process
Evidence codes: IEA electronic annotation

Genes annotated directly (1):
- stxbp1a (syntaxin binding protein 1a): involved in, IEA

Further genes annotated to more specific terms (23):
- baiap3 (BAI1 associated protein 3)
- cacna1fa (calcium voltage-gated channel subunit alpha1 Fa)
- cbarpb (CACN subunit beta associated regulatory protein b)
- dtnbp1a (dystrobrevin binding protein 1a)
- rap1ab (RAP1A, member of RAS oncogene family b)
- rap1b (RAP1B, member of RAS oncogene family)
- rims3 (regulating synaptic membrane exocytosis 3)
- scamp5a (secretory carrier membrane protein 5a)
- sv2bb (synaptic vesicle glycoprotein 2Bb)
- syt10 (synaptotagmin X)
- syt11a (synaptotagmin XIa)
- syt11b (synaptotagmin XIb)
- syt13 (synaptotagmin XIII)
- syt17 (synaptotagmin XVII)
- syt1a (synaptotagmin Ia)
- syt2a (synaptotagmin IIa)
- syt2b (synaptotagmin IIb)
- syt3 (synaptotagmin III)
- syt5b (synaptotagmin Vb)
- syt6a (synaptotagmin VIa)
- syt7a (synaptotagmin VIIa)
- syt7b (synaptotagmin VIIb)
- syt9a (synaptotagmin IXa)

GO term: regulation of regulated secretory pathway
Any process that modulates the frequency, rate or extent of regulated secretory pathway.
Identifier: GO:1903305
Parent terms: is a regulation of exocytosis
Regulates: regulates regulated exocytosis
Child terms with annotated genes: regulation of calcium ion-dependent exocytosis (18); negative regulation of regulated secretory pathway (3); positive regulation of regulated secretory pathway (2); regulation of synaptic vesicle exocytosis (10)
